basal cell carcinoma
Xenopus tropicalis, Alliance of Genome Resources disease annotations

A skin carcinoma affecting basal cells.

Identifier: DOID:2513
Synonyms: Basal Cell Cancer; basal cell cancers; basal cell carcinoma of skin; basal cell carcinomas; basal cell epithelioma; Basal Cell Epitheliomas
Parent terms: is a skin carcinoma; is a Basal Cell Neoplasms
Child terms with annotated genes: basaloid squamous cell carcinoma (1); Multiple Basal Cell Carcinoma (5)
Evidence codes: IEA electronic annotation

Associated genes (16):
- shh (sonic hedgehog): implicated via orthology, IEA based on SHH (Hsa)
- ogg1 (8-oxoguanine DNA glycosylase): marker via orthology, IEA based on OGG1 (Hsa)
- rasa1 (RAS p21 protein activator (GTPase activating protein) 1): implicated via orthology, IEA based on RASA1 (Hsa)
- vdr (vitamin D receptor): marker via orthology, IEA based on VDR (Hsa)
- xrcc6 (X-ray repair complementing defective repair in Chinese hamster cells 6): marker via orthology, IEA based on XRCC6 (Hsa)
- xrcc5 (X-ray repair complementing defective repair in Chinese hamster cells 5): marker via orthology, IEA based on XRCC5 (Hsa)
- ptch2 (patched 2): implicated via orthology, IEA based on PTCH2 (Hsa)
- rpe65 (retinal pigment epithelium-specific protein 65kDa): marker via orthology, IEA based on RPE65 (Hsa)
- ctcf (CCCTC-binding factor): implicated via orthology, IEA based on CTCF (Hsa)
- ptch1 (patched 1): implicated via orthology, IEA based on PTCH1 (Hsa), Ptch1 (Mmu) | marker via orthology, IEA based on PTCH1 (Hsa)
- bap1 (BRCA1 associated deubiquitinase 1): implicated via orthology, IEA based on BAP1 (Hsa)
- smo (smoothened, frizzled class receptor): marker via orthology, IEA based on SMO (Hsa) | implicated via orthology, IEA based on SMO (Hsa)
- ctla4 (cytotoxic T-lymphocyte associated protein 4): implicated via orthology, IEA based on CTLA4 (Hsa)
- tp53 (tumor protein p53): marker via orthology, IEA based on TP53 (Hsa)
- crnkl1 (crooked neck pre-mRNA splicing factor 1): implicated via orthology, IEA based on CRNKL1 (Hsa)
- oca2 (oculocutaneous albinism II): implicated via orthology, IEA based on OCA2 (Hsa)

Further genes annotated to more specific terms (2):
sufu, gli1
